# histidine-tRNA ligase activity

Organism: Candidozyma auris
Source: Gene Ontology annotations
Aspect: molecular function
Evidence codes: IEA electronic annotation

Catalysis of the reaction: ATP + L-histidine + tRNA(His) = AMP + diphosphate + L-histidyl-tRNA(His).

Genes annotated directly (2):
- B9J08_000788: enables, IEA
- CJI97_000789: enables, IEA

Identifier: GO:0004821
Synonyms: histidyl-tRNA synthetase activity
Parent terms: is a aminoacyl-tRNA ligase activity
